GeneRIF Biological Term Annotations
Organism: Homo sapiens
Source: Harmonizome
Statements describing functions of genes distilled from biomedical publications

glp: CDH1, EHMT1, EHMT2, GCG, H3-4, TP53
sihas2: HAS1, HAS2
woude: CFAP57, IRF6
pc56: PCSK1, PCSK2, PCSK5
cylindromatosis: CTNNB1, CYLD, OTULIN, SMARCE1, TLR2, WNT3A
finasteride: AR, MMP2, MMP9, SRD5A2
  An aza-steroid that is a synthetic drug for the treatment of benign prostatic hyperplasia. (Chemical Entities of Biological Interest Ontology, CHEBI_5062)
pi3kiii: BECN1, PIK3C3, PIK3R4, UVRAG
snu407: CHRM1, EGFR, MAPK1, MAPK3, PRKCA, RPS6KA1
  cell line derived from large_intestine (Cancer Cell Line Encyclopedia)
hypoesthesia: ARID1B, METTL4, ZPLD1
t1e4: ERG, TMPRSS2
incisor: AXIN2, EDA, MSX1, PAX9, PLAU
  A tooth adapted for cutting or gnawing, located at the front of the mouth along the apex of the dental arch. (BRENDA Tissue and Enzyme Source Ontology, BTO_0001741)
hypokalemia: ADRB2, HSD11B2, KCNH2, KCNK1, SLC26A7
viverrini: CXCL8, IL6, MARCKS, MTHFR, SKI, TLR4
siderosis: HAMP, INS, SLC40A1
s400: MARK2, PRKD1
glycyrrhetinic: BIRC5, C3, HSD11B1, PPARG
pp2as: DZIP1, PPP2R5A
actinin: ACTN1, ACTN4, ERBB2, PDLIM1, PDLIM4
phenylurea: CYP1A1, CYP1A2, CYP3A4
incomitant: KIF21A, PHOX2A
fibrolipomatous: OGA, TGFBR3
pi35p2: MAPK14, MAPK8, MTOR, TPCN2
glycols: CSNK2A1, MASP2, POLK
s84a: SDS, SRR
spasticity: ARX, DARS1, PSEN1, SACS, SLC12A5, TIMM8A
  A motor disorder characterized by a velocity-dependent increase in tonic stretch reflexes with increased muscle tone, exaggerated (hyperexcitable) tendon reflexes. (Human Phenotype Ontology, HP_0001257)
greenland: AR, BRCA1, CPT1A, SRD5A2
curly: APP, ERRFI1, PRNP
aminotransferases: BCAT1, BCAT2, FABP1
syx: DIAPH1, PLEKHG5
siah1siah2: ARIH2, SIAH1, SIAH2
